sensitive to sodium chloride and methyl methanesulfonate
Schizosaccharomyces pombe, PomBase single-locus phenotype annotations

A phenotype observed in the vegetative growth phase of the life cycle in which cells show increased sensitivity to a combination of sodium chloride and methyl methanesulfonate. Cells stop growing (and may die) at concentrations of sodium chloride and methyl methanesulfonate that allow wild type cells to grow.

Identifier: FYPO:0007925
Synonyms: sensitive to sodium chloride and methyl methanesulfonate  during vegetative growth
Parent terms: is a increased sensitivity to chemical during vegetative growth

Genes whose perturbation gives this phenotype (39):
- SPOM_SPNCRNA.989 (ncRNA): SPNCRNA.989delta (deletion, cell viability assay) PMID:34984977
- wis1 (mitogen-activated protein kinase kinase Wis1): wis1delta (deletion, cell growth assay) PMID:34984977
- SPOM_SPAC688.03C (AMMECR1 family protein): SPAC688.03cdelta (deletion, cell growth assay) PMID:34984977
- php5 (CCAAT-binding factor complex histone fold subunit Php5): php5delta (deletion, cell growth assay) PMID:34984977
- mpa1 (protein Mpa1): mpa1delta (deletion, cell growth assay) PMID:34984977
- cmt2 (catechol O-methyltransferase 2): cmt2delta (deletion, cell growth assay) PMID:34984977
- kgd1 (alpha-ketoglutarate dehydrogenase): kgd1delta (deletion, cell growth assay) PMID:34984977
- bot1 (mitochondrial ribosomal protein subunit S45): bot1delta (deletion, cell growth assay) PMID:34984977
- gpd1 (glycerol-3-phosphate dehydrogenase Gpd1): gpd1delta (deletion, cell growth assay) PMID:34984977
- wdr44 (WD repeat-containing protein): wdr44delta (deletion, cell viability assay) PMID:34984977
- moe1 (translation initiation factor eIF3d): moe1delta (deletion, cell growth assay) PMID:34984977
- set9 (histone lysine H4-K20 methyltransferase Set9): set9delta (deletion, cell growth assay) PMID:34984977
- mrc1 (claspin): mrc1delta (deletion, cell growth assay) PMID:34984977
- mrpl1 (mitochondrial 54S ribosomal protein uL1m): mrpl1delta (deletion, cell growth assay) PMID:34984977
- fmp40 (adenylyltransferase): sel0delta (deletion, cell growth assay) PMID:34984977
- git3 (G-protein-coupled receptor Git3): git3delta (deletion, cell growth assay) PMID:34984977
- SPOM_SPNCRNA.189 (ncRNA): SPNCRNA.189delta (deletion, cell viability assay) PMID:34984977
- dbl2 (DNA recombination protein Dbl2): dbl2delta (deletion, cell growth assay) PMID:34984977
- SPOM_SPAC227.17C (uncharacterized protein): rea1delta (deletion, cell growth assay) PMID:34984977
- tif310 (translation initiation factor eIF3j (p35)): tif310delta (deletion, cell growth assay) PMID:34984977
- mug51: whr1delta (deletion, cell growth assay) PMID:34984977
- SPOM_SPBC21.03C (EVE domain (PUA-related) protein, implicated in tRNA metabolism (possible RNA binding domain associated with tRNA methyltransferases)): SPBC21.03cdelta (deletion, cell growth assay) PMID:34984977
- dri1 (RNA-binding protein involved in heterochromatin assembly Dri1): dri1delta (deletion, cell growth assay) PMID:34984977
- erm1 (metallopeptidase 1): erm1delta (deletion, cell growth assay) PMID:34984977
- elp6 (elongator complex subunit Elp6): elp6delta (deletion, cell growth assay) PMID:34984977
- shd1 (Sla1 family protein Shd1): shd1delta (deletion, cell viability assay) PMID:34984977
- tor1 (TORC2 serine/threonine protein kinase Tor1): tor1delta (deletion, cell growth assay) PMID:34984977
- SPOM_SPAC1071.09C (putative DNAJC9 family protein): djc9delta (deletion, cell growth assay) PMID:34984977
- hsp104 (heat shock protein Hsp104): hsp104delta (deletion, cell growth assay) PMID:34984977
- pht1 (histone H2A.Z-like protein Pht1): pht1delta (deletion, cell growth assay) PMID:34984977
- SPOM_SPCC1494.08C (uncharacterized protein): SPCC1494.08cdelta (deletion, cell growth assay) PMID:34984977
- SPOM_SPAC27E2.03C (Obg-like ATPase): ola1delta (deletion, cell growth assay) PMID:34984977
- elp3 (elongator complex histone acetyltransferase subunit Elp3): elp3delta (deletion, cell growth assay) PMID:34984977
- SPOM_SPBC21C3.14C (uncharacterized protein): SPBC21C3.14cdelta (deletion, cell growth assay) PMID:34984977
- tlc4 (TLC domain-containing protein Tlc4): tlc4delta (deletion, cell viability assay) PMID:34984977
- SPOM_SPNCRNA.965 (ncRNA): SPNCRNA.965delta (deletion, cell growth assay) PMID:34984977
- clg1 (cyclin Clg1): clg1delta (deletion, cell growth assay) PMID:34984977
- pka1 (cAMP-dependent protein kinase catalytic subunit Pka1): pka1delta (deletion, cell growth assay) PMID:34984977
- par1 (serine/threonine protein phosphatase PP2A regulatory subunit B-56 Par1): par1delta (deletion, cell growth assay) PMID:34984977
